# vegetative growth: decreased rate (dTMP)

Organism: Saccharomyces cerevisiae S288C
Source: Saccharomyces Genome Database phenotype annotations

Genes whose perturbation gives this phenotype (1):
- PHO80 (Pho80p): reduction of function, homozygous diploid PMID:6749802

Parent terms: is a vegetative growth: decreased rate
